digoxin
Homo sapiens, DSigDB

Evidence: ChEMBL activity

Targets (8):
- CYP3A4 (cytochrome P450 family 3 subfamily A member 4)
- CYP2D6 (cytochrome P450 family 2 subfamily D member 6 (gene/pseudogene))
- STAT3 (signal transducer and activator of transcription 3): IC50 1862.0 nM
- CYP2C19 (cytochrome P450 family 2 subfamily C member 19)
- CYP2C9 (cytochrome P450 family 2 subfamily C member 9)
- CYP1A2 (cytochrome P450 family 1 subfamily A member 2)
- NFE2L2 (NFE2 like bZIP transcription factor 2): Potency 130.0 nM
- ATAD5 (ATPase family AAA domain containing 5): Potency 259.3 nM; Potency 163.5 nM
